GO term: phosphatidylinositol-3,5-bisphosphate 3-phosphatase activity
Species: Aspergillus nidulans FGSC A4
Database: Gene Ontology annotations
Description: Catalysis of the reaction: 1-phosphatidyl-1D-myo-inositol 3,5-bisphosphate + H2O = 1-phosphatidyl-1D-myo-inositol 5-phosphate + phosphate + 2 H+.
Identifier: GO:0052629
Parent terms: is a phosphatidylinositol-3,5-bisphosphate phosphatase activity
Aspect: molecular function
Evidence codes: IEA electronic annotation

Genes annotated directly (1):
- ANIA_03841 (putative phosphoinositide phosphatase (Sac1)): enables, IEA
